Set: POLG2
Species: Homo sapiens
Database: Harmonizome dataset Pathway Commons Protein-Protein Interactions
Description: polymerase (DNA directed), gamma 2, accessory subunit. This gene encodes the processivity subunit of the mitochondrial DNA polymerase gamma. The encoded protein forms a heterotrimer containing one catalytic subunit and two processivity subunits. This protein enhances DNA binding and promotes processive DNA synthesis. Mutations in this gene result in autosomal dominant progressive external ophthalmoplegia with mitochondrial DNA deletions.[provided by RefSeq, Sep 2009] (NCBI Entrez Gene Database, 11232)
Link: http://www.ncbi.nlm.nih.gov/gene/11232
Set type: interacting protein
Association: protein-protein associations from low-throughput or high-throughput protein-protein interaction data
Measurement: association by data aggregation

Genes (234):
ALYREF, ASF1A, ATIC, BANF1, C19orf53, CAMSAP3, CAPRIN1, CCAR1, CCDC59, CCDC86, CDH1, CELF2, CENPV, CGGBP1, CIRBP, CNBP, CRCP, CSDE1, CSTF1, CSTF3, CTCF, DAZAP1, DBR1, DDB1, DDB2,
DDX1, DDX18, DDX5, DIS3L2, DNAJC9, DUS3L, EIF4H, ELAVL1, ELF1, EWSR1, EXOSC1, EXOSC2, EXOSC4, EXOSC5, EXOSC6, FBL, FOXK1, FOXK2, FUBP1, FUBP3, FUS, G3BP1, G3BP2, GLUD1, GTF2I,
H1-0, H1-10, H1-2, H1-4, H1-5, H2BC1, H4C6, HMGB1, HMGB2, HMGB3, HNRNPA0, HNRNPA1, HNRNPA2B1, HNRNPA3, HNRNPAB, HNRNPC, HNRNPD, HNRNPDL, HNRNPH1, HNRNPK, HNRNPL, HNRNPM, HNRNPR, HNRNPU, HP1BP3,
HSPA7, HSPA8, HSPA9, IGF2BP1, IGF2BP3, KCNAB2, KHSRP, KIFC1, KLF16, LIG3, LIN28B, LRPPRC, LYZ, MACF1, MAP4, MARCKS, MARK2, MAZ, METTL17, MGME1, MGMT, MPG, MPO, MRPS2, MRPS23,
MRPS9, MSH2, MSH3, MSH6, NONO, NOP9, NRF1, NUCLEOLIN, NUSAP1, NXF1, PABPN1, PARP1, PARP2, PATL1, PCBP1, PCBP2, PEG10, PES1, PNKP, POLB, POLD1, POLG, POLR1C, POLR1D, POLR2E,
POLR2H, POLR3A, POLR3B, POLR3C, POLR3D, POLR3E, POLR3F, POLR3H, POLRMT, PRKDC, PTBP1, RBM14, RBM3, RBM39, RBM4, RBMX, RECQL, RFC1, RFC2, RFC3, RFC4, RFC5, RNASEH1, RNMT, RPA1,
RPA2, RPA3, RPL17, RPL19, RPL22, RPL23, RPL23A, RPL24, RPL26, RPL26L1, RPL27A, RPL31, RPL32, RPL35, RPL36A, RPL37, RPL38, RPL8, RPS10, RPS11, RPS13, RPS14, RPS15A, RPS17, RPS18,
RPS2, RPS23, RPS24, RPS25, RPS26, RPS28, RPS29, RPS3, RPS4X, RPS4Y1, RPS6, RPS7, RPS8, RPS9, RTCB, RTRAF, SCAF11, SF3B2, SFPQ, SLIRP, SMARCAL1, SPATS2L, SRP14, SRP9, SRSF2,
SRSF3, SRSF5, SRSF6, SRSF7, SSB, SSBP1, SUB1, SUMO1, SYNCRIP, TARDBP, TFAM, THAP11, THRAP3, TIA1, TIAL1, TMEM214, TOP1, TRMT6, TSLIG3B, U2AF1, U2AF2, UHRF1, USP10, XPA, XRCC1,
XRCC5, XRCC6, XRN2, YBX1, YBX3, ZC2HC1A, ZC3HAV1, ZFP91, ZNF787
